Organism: Homo sapiens
Source: GenCC gene-disease validity submissions

Genes (1):
- SIX5 (SIX homeobox 5): limited (unknown, Labcorp Genetics (formerly Invitae)) PMID:17357085 PMID:21280147; definitive (autosomal dominant, G2P) PMID:17357085

Shown not to apply (1):
- SIX5 : disputed evidence (autosomal dominant, PanelApp Australia) PMID:10802667 PMID:10802668

Disease: branchiootorenal syndrome 2
Identifier: MONDO:0012575
